Organism: Homo sapiens
Source: Harmonizome dataset HuGE Navigator Gene-Phenotype Associations
Set type: phenotype
Association: gene-phenotype associations by automated GWAS curation
Measurement: genetic association by text-mining

Genes (12):
- HLA-B (major histocompatibility complex, class I, B)
- HLA-DRB1 (major histocompatibility complex, class II, DR beta 1)
- HLA-DRB4 (major histocompatibility complex, class II, DR beta 4)
- HLA-DRB5 (major histocompatibility complex, class II, DR beta 5)
- IL1A (interleukin 1 alpha)
- IL1B (interleukin 1 beta)
- IL1R1 (interleukin 1 receptor type 1)
- IL1RN (interleukin 1 receptor antagonist)
- IL6 (interleukin 6)
- ITGB3 (integrin subunit beta 3)
- SERPINE1 (serpin family E member 1)
- TNF (tumor necrosis factor)

Gene set: Hemorrhagic Fever with Renal Syndrome
A viral infectious disease that is a hemorrhagic fever, located_in kidney, has_material_basis_in Hantaan virus, has_material_basis_in Dobrava-Belgrade virus, has_material_basis_in Seoul virus, or has_material_basis_in Puumala virus, which are carried and transmitted_by rodents. The infection has_symptom headache, has_symptom fever, has_symptom muscle pains, has_symptom facial flush, has_symptom petechiae, has_symptom hemorrhagic features, has_symptom proteinuria, and has_symptom renal failure. (Human Disease Ontology, DOID_11266)
